Set: KCNG4 IDG ionchannel ARCHS4 coexpression
Species: Homo sapiens
Database: Enrichr library ARCHS4 IDG Coexp
Set type: genes whose expression correlates most with the named gene across public RNA-seq samples
Resource: http://amp.pharm.mssm.edu/archs4

Genes (299):
AC005752.10, AC008132.13, AC012454.4, AC016712.1, AC073065.3, AC083899.1, AC110926.4, AC111200.2, AC156455.2, ACTR3C, ADAM29, ADAMTS4, ADAMTSL3, ADGRD2, AFG2A, AFMID, AL049794.1, AL353898.1, AL354828.2, ALG14, AMD1P4, AP005901.1, AP006285.1, AP006285.2, AP1S3,
AP4S1, APOOL, ASB18, ASPA, ATP1A4, BCAS4, BNIP3P28, BTBD7P1, C12orf43, C1orf167, C2orf81, C2orf92, C4orf36, C5AR2, CA5A, CATSPERB, CCDC122, CCDC142, CCNB3P1, CEACAM22P, CEP41, CEP43, CFAP74, CFAP92, CFAP97D1,
CHRNA7, CHST12, CIBAR1P2, CICP27, CMB9-22P13.1, CMC2, CNKSR3, CNR2, CRPPA, CRX, CTC-281F24.3, CTD-2245F17.3, CTD-2521M24.4, CYB5R5, DAND5, DAPK2, DDX50P1, DHODH, DISP2, DRAXIN, EFCAB11, EIF3EP2, EML6, F2RL3, FAAP24,
FAM124A, FAM153CP, FAM221A, FBXL18, FBXO27, FBXO48, FFAR4, FLJ42102, FOXL2NB, FOXP1, FRMPD1, FUT1, GEMIN6, GPLD1, GRK4, GTF2H5, GTF2IP7, GTF2IRD2, GYG2P1, HCAR1, HERC2P5, HERC2P8, HINFP, HMGB1P39, HNRNPA1P54,
HYKK, HYPK, IFT22, IZUMO2, KB-1980E6.2, KCTD19, KIF6, KIN, KIR3DX1, LINC03042, LRMDA, LRRC36, LRRC57, LRRC74B, LRTOMT, LYPD5, LYRM1, LYRM4, MARCKSL1P2, MARVELD3, MAS1, MCF2L2, MDS2, MED15P9, METTL2B,
MGAT4C, MGC2752, MOGAT3, MORN3, MPLKIP, MPV17L, MRPS17P1, MTCO1P25, MTFMT, MTHFD2P1, MTND4P30, MTO1, MYO3B, NCR1, NDUFV3, NEK5, NEK8, NICN1, NIFKP4, NIM1K, NMNAT1, NOS1, NOVA2, NRDE2, NUGGC,
OLA1P2, OLA1P3, OLAH, ONECUT3, OPA3, OPHN1, OR1AB1P, OR7D2, OR7E94P, P2RX5-TAX1BP3, PAAF1, PCBD2, PCDHA9, PCDHB1, PCDHGA6, PDCD6IPP2, PDE11A, PDE4C, PDE6B, PDZD7, PGBD4, PKD1L2, PLD5, PLEKHD1, PPP5D1P,
PRKN, PRR19, PRSS27, PSMD10P2, PSMG4, PTGES3L, RASGRP3, RILPL1, RIPPLY3, RNFT2, RP1-296G17.3, RP1-34L19.1, RP11-10O17.1, RP11-111M22.2, RP11-113D6.10, RP11-153I24.5, RP11-15G8.1, RP11-229P13.2, RP11-270M14.1, RP11-286N22.8, RP11-290O12.1, RP11-2I17.1, RP11-307A17.2, RP11-331G2.6, RP11-339B9.1,
RP11-346I3.2, RP11-354K4.1, RP11-358L22.2, RP11-484L7.1, RP11-484L7.2, RP11-586D19.1, RP11-617J18.1, RP11-628J14.1, RP11-648O15.1, RP11-694O4.1, RP11-77H9.1, RP11-809N15.3, RP5-1000K24.2, RPS6KA5, RPS6P20, RSKR, SAG, SCAI, SCRG1, SENP7, SEPTIN14, SHOX, SLC14A2, SLC25A16, SLC25A45,
SLC35E3, SLC36A2, SLC9A4, SPACA6, SPATA17, SPATA6L, SPINK9, SPIRE2, SRGAP1, SSTR2, STPG1, SUZ12P1, TBXA2R, TCEANC2, TLCD2, TMEM105, TMEM116, TMEM145, TMEM192, TMEM213, TMEM239, TMEM266, TOGARAM2, TPTE2P2, TRIM72,
TRIM73, TRIML2, TSLIG1, TSLIG3C, TTC28, TTPAL, U2AF1L4, UQCRHL, USHBP1, VENTX, WFDC1, XKR9, XPNPEP3, YIPF4, YWHAQP5, Z97634.3, ZBTB25, ZBTB8A, ZBTB8B, ZC3H8, ZKSCAN3, ZNF26, ZNF283, ZNF321P, ZNF333,
ZNF382, ZNF396, ZNF445, ZNF506, ZNF527, ZNF556, ZNF665, ZNF674, ZNF70, ZNF713, ZNF716, ZNF726, ZNF766, ZNF774, ZNF785, ZNF793, ZNF8, ZNF829, ZNF835, ZNF891, ZNF90P3, ZNF969P, ZNF99, ZNG1C
